microRNA set: membrane repolarization during action potential (GO:0086011)
Species: Homo sapiens
Database: miEAA, GO Annotations indirect mature

microRNAs (143):
hsa-miR-1-3p, hsa-miR-1205, hsa-miR-1206, hsa-miR-1247-3p, hsa-miR-1253, hsa-miR-1275, hsa-miR-1285-3p, hsa-miR-1286, hsa-miR-1288-3p, hsa-miR-133a-3p, hsa-miR-133b, hsa-miR-143-5p, hsa-miR-1468-3p, hsa-miR-196a-3p, hsa-miR-196a-5p, hsa-miR-196b-5p, hsa-miR-1976, hsa-miR-19a-3p, hsa-miR-19b-3p, hsa-miR-200c-5p, hsa-miR-203a-3p, hsa-miR-206, hsa-miR-212-3p, hsa-miR-214-5p, hsa-miR-2355-5p,
hsa-miR-24-3p, hsa-miR-28-5p, hsa-miR-302a-5p, hsa-miR-3120-5p, hsa-miR-3139, hsa-miR-3187-5p, hsa-miR-328-3p, hsa-miR-331-5p, hsa-miR-335-5p, hsa-miR-34a-5p, hsa-miR-361-3p, hsa-miR-3646, hsa-miR-3677-5p, hsa-miR-3689d, hsa-miR-377-5p, hsa-miR-3927-3p, hsa-miR-4279, hsa-miR-4281, hsa-miR-4284, hsa-miR-4418, hsa-miR-4426, hsa-miR-4434, hsa-miR-4446-3p, hsa-miR-4447, hsa-miR-4472,
hsa-miR-4492, hsa-miR-4498, hsa-miR-4505, hsa-miR-4516, hsa-miR-4525, hsa-miR-455-3p, hsa-miR-4647, hsa-miR-4662b, hsa-miR-4665-5p, hsa-miR-4668-5p, hsa-miR-4722-3p, hsa-miR-4722-5p, hsa-miR-4723-5p, hsa-miR-4731-5p, hsa-miR-4743-3p, hsa-miR-4743-5p, hsa-miR-4768-3p, hsa-miR-4778-5p, hsa-miR-4796-3p, hsa-miR-5001-5p, hsa-miR-5010-5p, hsa-miR-509-3-5p, hsa-miR-509-5p, hsa-miR-5189-5p, hsa-miR-548aj-5p,
hsa-miR-548aw, hsa-miR-548az-5p, hsa-miR-548c-3p, hsa-miR-548f-5p, hsa-miR-548g-5p, hsa-miR-548t-5p, hsa-miR-548x-5p, hsa-miR-550a-3p, hsa-miR-5681b, hsa-miR-5693, hsa-miR-5698, hsa-miR-5703, hsa-miR-5787, hsa-miR-586, hsa-miR-6085, hsa-miR-6086, hsa-miR-612, hsa-miR-6124, hsa-miR-613, hsa-miR-6134, hsa-miR-625-5p, hsa-miR-637, hsa-miR-6499-3p, hsa-miR-6505-5p, hsa-miR-6509-5p,
hsa-miR-651-3p, hsa-miR-6514-3p, hsa-miR-6516-5p, hsa-miR-661, hsa-miR-665, hsa-miR-6727-3p, hsa-miR-6747-3p, hsa-miR-6751-5p, hsa-miR-6752-5p, hsa-miR-6776-5p, hsa-miR-6778-3p, hsa-miR-6799-5p, hsa-miR-6803-5p, hsa-miR-6807-5p, hsa-miR-6811-3p, hsa-miR-6814-5p, hsa-miR-6825-3p, hsa-miR-6825-5p, hsa-miR-6831-5p, hsa-miR-6835-5p, hsa-miR-6840-3p, hsa-miR-6842-5p, hsa-miR-6847-3p, hsa-miR-6851-5p, hsa-miR-6860,
hsa-miR-6870-5p, hsa-miR-6880-5p, hsa-miR-6888-3p, hsa-miR-7-1-3p, hsa-miR-7-5p, hsa-miR-708-5p, hsa-miR-7106-5p, hsa-miR-7110-5p, hsa-miR-7111-5p, hsa-miR-762, hsa-miR-765, hsa-miR-7847-3p, hsa-miR-7850-5p, hsa-miR-7977, hsa-miR-873-5p, hsa-miR-9-5p, hsa-miR-92a-2-5p, hsa-miR-939-3p
